JUN (Jun proto-oncogene, AP-1 transcription factor subunit)
Homo sapiens, ChEA3 tissue library, breast

Content: genes co-expressed with the factor in samples of this tissue

Co-expressed genes (300):
EGR1, FOS, EGR2, ZFP36, LMOD1, ATF3, ACTA2, DUSP1, ISM1, SOCS3, SPARCL1, CNN1, KLF2, SERPING1, AQP1, SMYD1, NR4A1, ADGRL4, MYH11, MFAP4, TRIB1, RHOB, ADAMTS5, KLF9, CD34,
ZFP36L1, KCTD12, CX3CL1, ADGRA2, CDH5, CD93, DCHS1, FMO2, TGFBR3, LIMS2, BTG2, PER2, CBX7, LTBP4, PLVAP, RAI2, LDB2, JUNB, PODN, HLF, PDZRN3, PTPRB, ARHGEF40, CLEC14A, RASIP1,
RHOJ, SPRY1, ARID5A, RALGDS, ADAM33, FILIP1L, HSPA12B, TNS2, CYYR1, DEPP1, KDR, ENG, HIC1, PLPP1, DIPK2B, ADCY4, ARHGEF15, FOSB, SLIT3, PPP1R12B, GEM, SKI, DCN, PDLIM3, LHFPL6,
TNN, RERE, SERPINF1, TEK, APOLD1, RAMP2, KLF6, ARHGEF25, GSN, CCL14, SCN4B, A2M, KLF4, ANGPTL2, PLPP3, JAM2, VAMP2, TCF4, EGR3, GIMAP6, NDRG2, NISCH, IGSF10, ECM2, AC255361.1,
C1R, DLL4, S1PR1, ZDHHC1, IGF2, SSPN, CXCL12, ISLR, FLT1, MYLK, EZH1, ARID5B, BOC, NOTCH4, KIT, IGHA2, ALDH1A2, SORBS3, SEMA3G, COL15A1, TIE1, GIMAP8, VWF, WDTC1, EBF1,
EMCN, DENND2B, HOXD9, GALNT16, ENTREP1, PLSCR4, PECAM1, SRF, AK5, FCGRT, STAT5A, PDGFRB, IGF1, C11orf96, GJA4, CPXM2, EDNRB, PER1, LTBP3, COL14A1, KIAA1217, RAB3IL1, ROBO4, SHC2, NFIC,
PDGFD, KANK3, EPAS1, FES, ZCCHC24, TNS1, ADAMTS1, APBB1, RUNX1T1, PDK4, SH2D3C, ADRA2A, PNMA8B, ZFP36L2, SNRK, SMOC2, RBPMS, VEGFD, ACVRL1, AHDC1, PALD1, CHL1, MXRA8, CYGB, LBH,
ZYX, TGFB1I1, RASL12, PALMD, RGL1, ECSCR, EFEMP2, SELENON, MAP3K6, CSRP1, RGCC, C1S, HDAC5, FXYD6, DAAM2, TXNIP, CSNK1E, TCN2, SLC27A1, CALCOCO1, H6PD, SASH1, RAB11B, TIMP3, MOCS1,
CD300LG, CACHD1, FLT4, FBLN5, HSPG2, CIC, ZSCAN18, SYNM, TAGLN, TSHZ3, LIFR, DPT, TMEM204, PLEKHA4, ITIH5, C1QTNF1, AL513122.2, OLFML1, NES, ECRG4, SYNPO, BHLHE40, IRAG1, EFS, CSRNP1,
CLDN5, MEOX1, PALM, CYBRD1, CTSO, SOX18, JCHAIN, OXTR, SYNPO2, PDE2A, TNXB, NTN4, C1RL, SUN2, GNG7, SORBS1, PNPLA2, ZNF358, ZBTB47, STAB1, MYL9, ARHGAP31, EGFL7, RASD1, TNFSF12,
HDAC7, OGN, ITGA1, PCDH12, NUCB1, TBKBP1, PHF1, ECE1, SCRN2, ZBTB4, JCAD, ZNF853, GPRC5B, APOL3, LRP1, CD36, LAMB2, ARHGEF17, ZNF423, SCARA5, ADD1, BTNL9, SELENOP, LTBP2, ABCA10,
RP11-1166P10.8, MIDN, CFD, EPB41L2, CEBPD, UTS2R, BHLHE41, RNASE4, MEOX2, FHIP2B, TMEM259, BTBD2, GPIHBP1, TNFRSF14, DENND5A, HSPB6, TBX15, SCARF1, ACKR1, MCAM, PKD1P6, PIP5K1C, HLA-E, RAPGEF3, CTIF
